# MP:0004351 short humerus

Organism: Mus musculus
Source: Enrichr library MGI Mammalian Phenotype 2017
Set type: genes associated with a phenotype

Genes (41):
Acan, Bmp5, Bpnt2, Col2a1, Csgalnact1, Dym, Evc, Evc2, Fgf9, Fgfr3, Foxc1, Gdf5, Gli2, Hoxd9, Ift172, Ihh, Inpp4b, Kdm6b, Lep, Mmp14, Mmp16, Nabp2, Nipbl, Npr2, Pappa2,
Pds5b, Phex, Pkdcc, Postn, Prkg2, Pthlh, Ror2, Rpl38, Runx3, Smpd3, Tbx15, Tent5a, Vkorc1, Wnt5a, Wnt7a, Xylt1
